# negative regulation of lamellipodium assembly (GO:0010593)

Organism: Mus musculus
Source: miEAA, GO Annotations mature

microRNAs (1):
- mmu-miR-214-3p
